Organism: Homo sapiens
Source: miEAA, miRPathDB Reactome mature

microRNAs (103):
hsa-miR-31-3p hsa-miR-182-5p hsa-miR-34a-5p hsa-miR-23a-3p hsa-miR-30a-3p hsa-miR-92a-3p hsa-miR-132-3p hsa-miR-30c-5p hsa-miR-29a-3p hsa-miR-224-5p hsa-miR-125b-5p hsa-miR-199a-5p hsa-miR-585-3p hsa-miR-208a-3p hsa-miR-143-3p hsa-miR-301b-3p hsa-miR-221-3p hsa-miR-101-3p hsa-miR-19a-3p hsa-miR-574-3p hsa-miR-6716-5p hsa-miR-130a-3p hsa-miR-21-5p hsa-miR-194-5p hsa-miR-29c-3p
hsa-miR-376c-3p hsa-miR-218-5p hsa-miR-195-5p hsa-miR-451a hsa-miR-140-5p hsa-miR-324-3p hsa-miR-301a-3p hsa-miR-1909-3p hsa-miR-29b-3p hsa-miR-425-5p hsa-miR-5188 hsa-miR-6826-5p hsa-miR-214-3p hsa-miR-222-3p hsa-miR-26a-5p hsa-miR-519c-3p hsa-miR-34a-3p hsa-miR-449a hsa-miR-130b-3p hsa-miR-200b-3p hsa-miR-6859-3p hsa-miR-429 hsa-miR-15b-5p hsa-miR-331-3p hsa-miR-200c-3p
hsa-miR-454-3p hsa-miR-548b-3p hsa-miR-22-3p hsa-miR-184 hsa-miR-155-5p hsa-miR-4732-5p hsa-miR-519a-3p hsa-miR-193a-3p hsa-miR-378a-3p hsa-miR-1276 hsa-miR-34c-5p hsa-miR-7973 hsa-miR-582-5p hsa-miR-488-3p hsa-miR-34c-3p hsa-miR-3666 hsa-miR-148a-3p hsa-miR-106a-5p hsa-miR-139-5p hsa-miR-651-3p hsa-miR-208b-3p hsa-miR-144-3p hsa-miR-206 hsa-miR-323a-3p hsa-miR-27a-3p
hsa-miR-100-5p hsa-miR-223-3p hsa-miR-19b-3p hsa-miR-4295 hsa-miR-433-3p hsa-miR-145-5p hsa-miR-200a-3p hsa-miR-4700-3p hsa-miR-203a-5p hsa-miR-1268b hsa-miR-126-3p hsa-miR-4643 hsa-miR-653-5p hsa-miR-135a-5p hsa-miR-550a-3p hsa-miR-152-3p hsa-miR-181a-5p hsa-miR-6503-5p hsa-miR-1268a hsa-miR-4527 hsa-miR-200c-5p hsa-miR-155-3p hsa-miR-125a-5p hsa-miR-2681-5p hsa-let-7c-5p
hsa-miR-656-3p hsa-miR-744-5p hsa-miR-193a-5p

microRNA set: Diseases of signal transduction
